positive regulation of border follicle cell migration
Drosophila melanogaster, Gene Ontology annotations

Any process that activates or increases the frequency, rate or extent of border follicle cell migration.

Identifier: GO:1903688
Parent terms: is a positive regulation of epithelial cell migration; is a regulation of border follicle cell migration
Regulates: positively regulates border follicle cell migration
Aspect: biological process
Evidence codes: IGI genetic interaction; IMP mutant phenotype

Genes annotated directly (39):
- vir (virilizer): involved in, IMP PMID:17483425
- Catsup (Catecholamines up): involved in, IMP PMID:16580993
- Pi3K92E (Phosphatidylinositol 3-kinase 92E): involved in, IGI with InR PMID:29950391
- par-1 (par-1): involved in, IMP PMID:29950391
- Hrs (Hepatocyte growth factor regulated tyrosine kinase substrate): involved in, IMP PMID:16054027
- chico (chico): involved in, IMP PMID:29950391
- grk (gurken): involved in, IGI with Cbl PMID:16054027; IMP PMID:16712835
- Rac1 (Rac1): involved in, IMP PMID:11595182
- vn (vein): involved in, IMP PMID:16712835
- Tie (Tie-like receptor tyrosine kinase): involved in, IGI with Egfr PMID:16580993; IGI with Pvr PMID:16580993
- aop (anterior open): involved in, IMP PMID:17483425
- kuz (kuzbanian): involved in, IMP PMID:16580993
- Akt (Akt kinase): involved in, IGI with InR PMID:29950391
- slmb (supernumerary limbs): involved in, IMP PMID:17483425
- Rme-8 (Receptor mediated endocytosis 8): involved in, IMP PMID:17483425
- Pvr (PDGF- and VEGF-receptor related): involved in, IMP PMID:11595182; IGI with Egfr PMID:16054027; IGI with Cbl PMID:16054027; IMP PMID:16580993; 2 more
- Cbl (Cbl proto-oncogene): involved in, IMP PMID:16054027
- tai (taiman): involved in, IMP PMID:17483425
- mbc (myoblast city): involved in, IMP PMID:11595182
- Hrb27C (Heterogeneous nuclear ribonucleoprotein at 27C): involved in, IMP PMID:17483425
- kay (kayak): involved in, IGI with Pvr PMID:17483425
- bsk (basket): involved in, IGI with Pvr PMID:17483425; IMP PMID:18394891
- kis (kismet): involved in, IMP PMID:17483425
- spri (sprint): involved in, IGI with Egfr PMID:16054027; IGI with Cbl PMID:16054027; IGI with Pvr PMID:16054027
- puc (puckered): involved in, IGI with Pvr PMID:17483425
- hep (hemipterous): involved in, IGI with Pvr PMID:17483425
- Egfr (Epidermal growth factor receptor): involved in, IGI with Cbl PMID:16054027; IGI with Pvr PMID:16054027; IGI with Pvr PMID:16712835
- zip (zipper): involved in, IMP PMID:16580993
- InR (Insulin-like receptor): involved in, IMP PMID:29950391
- Gli (Gliotactin): involved in, IMP PMID:16580993
- Orc3 (Origin recognition complex subunit 3): involved in, IMP PMID:16580993
- Krn (Keren): involved in, IMP PMID:16712835
- ttk (tramtrack): involved in, IMP PMID:16580993
- shg (shotgun): involved in, IMP PMID:17483425
- sqh (spaghetti squash): involved in, IGI with InR PMID:29950391
- spi (spitz): involved in, IMP PMID:16712835
- Diap1 (Death-associated inhibitor of apoptosis 1): involved in, IMP PMID:17483425
- slbo (slow border cells): involved in, IMP PMID:16580993
- Pvf1 (PDGF- and VEGF-related factor 1): involved in, IMP PMID:11595182; IGI with tai PMID:12810594; IMP PMID:12810594; IMP PMID:16712835; 1 more
